Organism: Mus musculus
Source: miEAA, MNDR mature

microRNAs (14):
mmu-miR-122-5p mmu-miR-125a-5p mmu-miR-125b-5p mmu-miR-146b-5p mmu-miR-155-5p mmu-miR-17-5p mmu-miR-182-5p mmu-miR-185-5p mmu-miR-21a-5p mmu-miR-24-3p mmu-miR-291b-3p mmu-miR-34a-5p mmu-miR-421-3p mmu-miR-451a

microRNA set: Non-alcoholic Fatty Liver Disease
